familial hyperaldosteronism III
Drosophila melanogaster, Alliance of Genome Resources disease annotations

A familial hyperaldosteronism characterized by hypertension secondary to massive adrenal mineralocorticoid production that has material basis in heterozygous mutation in the KCNJ5 gene on chromosome 11q24.

Identifier: DOID:0061248
Synonyms: familial hyperaldosteronism type 3; Familial Hyperaldosteronism, Type III; FH3; FH III; HALD3
Parent terms: is a autosomal dominant disease; is a familial hyperaldosteronism
Evidence codes: IEA electronic annotation

Associated genes (1):
- Irk1 (Inwardly rectifying potassium channel 1): implicated via orthology, IEA based on KCNJ5 (Hsa)
